Organism: Homo sapiens
Source: Harmonizome dataset GO Biological Process Annotations 2025
Set type: biological process
Association: gene-biological process associations from curated gene annotations
Measurement: association by literature curation

Genes (34):
COG5 TRAPPC3L RAB41 COG3 GOSR1 TRAPPC10 COG1 NAPG RAB33B VTI1B GOSR2 RAB6A COPG2 COPA GOLGA8B COG8 COG4 COG7 VTI1A COPG1 COPB1 TRAPPC3 GABARAPL2 NAPSA NSF
COG2 COG6 RAB6B COPZ1 RAB6C COPZ2 COPB2 RAB6D COPE

Set: intra-Golgi vesicle-mediated transport
The directed movement of substances within the Golgi, mediated by small transport vesicles. These either fuse with the cis-Golgi or with each other to form the membrane stacks known as the cis-Golgi reticulum (network). (Gene Ontology, GO_0006891)
Link: http://amigo.geneontology.org/amigo/term/GO:0006891
